Organism: Mus musculus
Source: miEAA, KEGG mature

microRNAs (188):
mmu-let-7b-5p, mmu-miR-101a-3p, mmu-miR-103-3p, mmu-miR-107-3p, mmu-miR-10b-5p, mmu-miR-1192, mmu-miR-1199-5p, mmu-miR-122-5p, mmu-miR-124-3p, mmu-miR-124-5p, mmu-miR-125b-5p, mmu-miR-126a-3p, mmu-miR-126a-5p, mmu-miR-128-3p, mmu-miR-129-1-3p, mmu-miR-129-2-3p, mmu-miR-129-5p, mmu-miR-133a-3p, mmu-miR-136-5p, mmu-miR-138-5p, mmu-miR-143-3p, mmu-miR-144-3p, mmu-miR-145a-5p, mmu-miR-148a-3p, mmu-miR-149-5p,
mmu-miR-150-5p, mmu-miR-152-3p, mmu-miR-155-3p, mmu-miR-155-5p, mmu-miR-15a-5p, mmu-miR-16-5p, mmu-miR-17-5p, mmu-miR-181a-5p, mmu-miR-182-5p, mmu-miR-185-5p, mmu-miR-1896, mmu-miR-1897-5p, mmu-miR-1898, mmu-miR-18a-5p, mmu-miR-1943-5p, mmu-miR-1958, mmu-miR-195a-5p, mmu-miR-1983, mmu-miR-199a-3p, mmu-miR-19a-3p, mmu-miR-19b-3p, mmu-miR-1a-3p, mmu-miR-1b-5p, mmu-miR-203-3p, mmu-miR-205-5p,
mmu-miR-208a-3p, mmu-miR-208a-5p, mmu-miR-208b-3p, mmu-miR-20a-5p, mmu-miR-214-3p, mmu-miR-216a-5p, mmu-miR-217-5p, mmu-miR-2183, mmu-miR-219a-5p, mmu-miR-21a-5p, mmu-miR-223-3p, mmu-miR-224-5p, mmu-miR-23a-3p, mmu-miR-23a-5p, mmu-miR-24-3p, mmu-miR-26a-5p, mmu-miR-26b-5p, mmu-miR-27a-3p, mmu-miR-291a-3p, mmu-miR-291b-3p, mmu-miR-294-3p, mmu-miR-295-3p, mmu-miR-296-3p, mmu-miR-297a-5p, mmu-miR-297b-3p,
mmu-miR-298-5p, mmu-miR-29a-3p, mmu-miR-29b-1-5p, mmu-miR-29b-3p, mmu-miR-29c-3p, mmu-miR-301a-3p, mmu-miR-301b-3p, mmu-miR-302a-3p, mmu-miR-302d-3p, mmu-miR-3064-5p, mmu-miR-3065-5p, mmu-miR-3085-3p, mmu-miR-3088-3p, mmu-miR-3090-5p, mmu-miR-3095-5p, mmu-miR-30a-5p, mmu-miR-30c-5p, mmu-miR-30e-5p, mmu-miR-31-5p, mmu-miR-320-3p, mmu-miR-324-3p, mmu-miR-329-3p, mmu-miR-335-3p, mmu-miR-335-5p, mmu-miR-337-3p,
mmu-miR-340-5p, mmu-miR-342-3p, mmu-miR-342-5p, mmu-miR-344d-3p, mmu-miR-344e-3p, mmu-miR-344f-3p, mmu-miR-345-3p, mmu-miR-346-3p, mmu-miR-3473a, mmu-miR-34a-5p, mmu-miR-34b-5p, mmu-miR-351-5p, mmu-miR-362-3p, mmu-miR-362-5p, mmu-miR-365-3p, mmu-miR-369-3p, mmu-miR-374b-5p, mmu-miR-377-3p, mmu-miR-378a-3p, mmu-miR-381-3p, mmu-miR-3965, mmu-miR-410-3p, mmu-miR-412-3p, mmu-miR-425-5p, mmu-miR-433-3p,
mmu-miR-449a-5p, mmu-miR-451a, mmu-miR-463-3p, mmu-miR-466a-3p, mmu-miR-466b-3p, mmu-miR-466c-3p, mmu-miR-466d-3p, mmu-miR-466d-5p, mmu-miR-466e-3p, mmu-miR-466f-3p, mmu-miR-466f-5p, mmu-miR-466h-5p, mmu-miR-466i-3p, mmu-miR-466i-5p, mmu-miR-466j, mmu-miR-466k, mmu-miR-466l-3p, mmu-miR-466l-5p, mmu-miR-466m-3p, mmu-miR-466m-5p, mmu-miR-466n-3p, mmu-miR-466n-5p, mmu-miR-466o-3p, mmu-miR-466p-3p, mmu-miR-466q,
mmu-miR-467a-5p, mmu-miR-467f, mmu-miR-467g, mmu-miR-486a-5p, mmu-miR-491-5p, mmu-miR-494-3p, mmu-miR-495-3p, mmu-miR-499-5p, mmu-miR-5101, mmu-miR-5116, mmu-miR-539-3p, mmu-miR-539-5p, mmu-miR-547-3p, mmu-miR-568, mmu-miR-590-5p, mmu-miR-615-5p, mmu-miR-669a-3-3p, mmu-miR-669a-3p, mmu-miR-669b-5p, mmu-miR-669f-3p, mmu-miR-669m-3p, mmu-miR-669m-5p, mmu-miR-669o-3p, mmu-miR-687, mmu-miR-690,
mmu-miR-692, mmu-miR-696, mmu-miR-703, mmu-miR-706, mmu-miR-709, mmu-miR-712-5p, mmu-miR-717, mmu-miR-758-3p, mmu-miR-7b-5p, mmu-miR-873a-5p, mmu-miR-878-5p, mmu-miR-882, mmu-miR-9-5p

microRNA set: Melanoma
